Organism: Homo sapiens
Source: MSigDB 2026.2.Hs, GO biological process

Members (161):
ABCD1, ABCD2, ABCG1, ABCG4, ACTN3, ADCY10, ADCYAP1R1, ADIPOQ, ADM, AGT, AGTR1, AKT1, AKT2, APOA1, APOA4, APOA5, APOC2, APOE, APP, ARNT, ARPP19, AVP, AVPR1A, AVPR1B, BEND3,
BMP6, CD244, CD74, CES1, CPT1A, CREB1, CRY1, CTDSPL2, CYP7A1, DAB2, DDB1, DGAT2, DYRK2, EDN1, EDN2, ELOVL5, ENO1, EPM2AIP1, FGF1, FOXO1, GAPDHS, GCG, GCK, GDF15, GHSR,
GNAI1, GPER1, GPIHBP1, GPLD1, GUCA1A, GUCA1ANB-GUCA1A, HIF1A, HNF1A, HNF4A, IFNG, IGF1, IGF2, IL1B, IL4, INS, INSR, IRS1, IRS2, KAT2B, KLHL25, KPNB1, LDLRAP1, LHCGR, LPGAT1, MAP2K1,
MAPK1, MBTPS2, MID1IP1, MIR103A1, MIR107, MIR182, MIR210, MIR96, MLST8, MLXIPL, MLYCD, MTLN, MTOR, NDUFC2, NNMT, NR1D1, NR1H2, NR1H3, NR1H4, NTSR1, P2RX7, P2RY1, P2RY6, PAQR3, PDP1,
PDPR, PFKFB1, PFKFB2, PFKFB3, PFKFB4, PHKA1, PHKG2, PID1, PINK1, PLA2G3, PLAA, PLIN5, PMAIP1, PPARA, PPARD, PPARG, PPARGC1A, PPP1CA, PPP1R3B, PPP1R3E, PPTC7, PRKAA1, PRKAA2, PRKACA, PRKAG1,
PRKAG2, PRKAG3, PRKN, PRXL2C, PSEN1, PTGS2, PTH, PTH1R, PTPN2, QKI, RDH10, RPTOR, SCAP, SIRT1, SIRT2, SIRT7, SLC45A3, SLC4A4, SNCA, SORBS1, SRC, SREBF1, SREBF2, STAR, STARD4,
STAT3, TAFAZZIN, TIGAR, TMSB4X, TNF, TREM2, TWIST1, UCHL1, VCP, WNT4, ZBTB20

Gene set: GOBP_POSITIVE_REGULATION_OF_SMALL_MOLECULE_METABOLIC_PROCESS
positive regulation of small molecule metabolic process
Exact source: GO:0062013
